diagonal domain
Mus musculus (genes given as human orthologs), Harmonizome dataset Allen Brain Atlas Adult Mouse Brain Tissue Gene Expression Profiles

Set type: tissue
Association: gene-tissue associations by differential expression of gene across tissues
Measurement: gene expression by in situ hybridization

High expression (103):
- PAPOLB (poly(A) polymerase beta)
- LMO1 (LIM domain only 1)
- ZNF189 (zinc finger protein 189)
- C19orf38 (chromosome 19 open reading frame 38)
- EPPIN (epididymal peptidase inhibitor)
- PHETA2 (PH domain containing endocytic trafficking adaptor 2)
- SYDE2 (synapse defective Rho GTPase homolog 2)
- LHX6 (LIM homeobox 6)
- SYCE1 (synaptonemal complex central element protein 1)
- RNF122 (ring finger protein 122)
- MYBPH (myosin binding protein H)
- NGFR (nerve growth factor receptor)
- MEGF10 (multiple EGF like domains 10)
- CSRP1 (cysteine and glycine rich protein 1)
- WNT3A (Wnt family member 3A)
- LZIC (leucine zipper and CTNNBIP1 domain containing)
- TNNI1 (troponin I1, slow skeletal type)
- OTOP3 (otopetrin 3)
- CRISP2 (cysteine rich secretory protein 2)
- GPX1 (glutathione peroxidase 1)
- NANOS1 (nanos C2HC-type zinc finger 1)
- ELFN1 (extracellular leucine rich repeat and fibronectin type III domain containing 1)
- MRPS16 (mitochondrial ribosomal protein S16)
- RIOK2 (RIO kinase 2)
- SPATA9 (spermatogenesis associated 9)
- CPA3 (carboxypeptidase A3)
- HEXB (hexosaminidase subunit beta)
- TMEM65 (transmembrane protein 65)
- INSYN2A (inhibitory synaptic factor 2A)
- PRSS46P (serine protease 46, pseudogene)
- TMEFF2 (transmembrane protein with EGF like and two follistatin like domains 2)
- PLEC (plectin)
- SSTR1 (somatostatin receptor 1)
- MED29 (mediator complex subunit 29)
- OCM (oncomodulin)
- GBX1 (gastrulation brain homeobox 1)
- CFAP206 (cilia and flagella associated protein 206)
- RAD54L2 (RAD54 like 2)
- PTPN13 (protein tyrosine phosphatase non-receptor type 13)
- NR1I3 (nuclear receptor subfamily 1 group I member 3)
- MTERF1 (mitochondrial transcription termination factor 1)
- BOLL (boule RNA binding protein)
- MAGI3 (membrane associated guanylate kinase, WW and PDZ domain containing 3)
- AZI2 (5-azacytidine induced 2)
- RASD2 (RASD family member 2)
- TCERG1 (transcription elongation regulator 1)
- PDE10A (phosphodiesterase 10A)
- CLDND2 (claudin domain containing 2)
- RHOH (ras homolog family member H)
- NINL (ninein like)
- TRIM26 (tripartite motif containing 26)
- PSAPL1 (prosaposin like 1)
- EDN1 (endothelin 1)
- FREY1 (Frey regulator of sperm-oocyte fusion 1)
- FRMD8 (FERM domain containing 8)
- POLI (DNA polymerase iota)
- ACER3 (alkaline ceramidase 3)
- CMTM7 (CKLF like MARVEL transmembrane domain containing 7)
- POLR1F (RNA polymerase I subunit F)
- HIRIP3 (HIRA interacting protein 3)
- CNNM3 (cyclin and CBS domain divalent metal cation transport mediator 3)
- CDC42EP2 (CDC42 effector protein 2)
- ADORA2A (adenosine A2a receptor)
- RNASEH2C (ribonuclease H2 subunit C)
- GAD1 (glutamate decarboxylase 1)
- SLC3A1 (solute carrier family 3 member 1)
- ZNF641 (zinc finger protein 641)
- RBM6 (RNA binding motif protein 6)
- SAP30BP (SAP30 binding protein)
- MAP2 (microtubule associated protein 2)
- MRGPRX2 (MAS related GPR family member X2)
- TNFAIP6 (TNF alpha induced protein 6)
- SLC31A2 (solute carrier family 31 member 2)
- SEMA3C (semaphorin 3C)
- GNAI3 (G protein subunit alpha i3)
- HHIPL1 (HHIP like 1)
- SLC25A13 (solute carrier family 25 member 13)
- RIC8B (RIC8 guanine nucleotide exchange factor B)
- MBD3 (methyl-CpG binding domain protein 3)
- WDPCP (WD repeat containing planar cell polarity effector)
- SLC25A26 (solute carrier family 25 member 26)
- APOBEC4 (apolipoprotein B mRNA editing enzyme catalytic polypeptide like 4)
- SLC39A2 (solute carrier family 39 member 2)
- EYA2 (EYA transcriptional coactivator and phosphatase 2)
- MMP12 (matrix metallopeptidase 12)
- SCLY (selenocysteine lyase)
- STAR (steroidogenic acute regulatory protein)
- ANKMY1 (ankyrin repeat and MYND domain containing 1)
- SLC32A1 (solute carrier family 32 member 1)
- DRD1 (dopamine receptor D1)
- COX15 (cytochrome c oxidase assembly factor COX15)
- PCDHB3 (protocadherin beta 3)
- OLIG1 (oligodendrocyte transcription factor 1)
- GAD2 (glutamate decarboxylase 2)
- TMEM213 (transmembrane protein 213)
- ZNF444 (zinc finger protein 444)
- SCN5A (sodium voltage-gated channel alpha subunit 5)
- PDYN (prodynorphin)
- BIRC7 (baculoviral IAP repeat containing 7)
- GOLGA7 (golgin A7)
- TACR1 (tachykinin receptor 1)
- TRIQK (triple QxxK/R motif containing)
- BBS10 (Bardet-Biedl syndrome 10)

Low expression (204):
BCL2A1, CASP8AP2, TAS2R42, NTRK3, SLC67A1, GK5, PGC, DPP4, HECW1, NOL4, SLC7A7, ZDHHC16, KDM4C, RFX6, KRT36, IL1R2, KLRG1, METTL24, TBC1D8B, KLHL34, OXNAD1, GRM2, SLC9B2, CLCA4, RIMS4,
ZNF286A, DNASE1L1, SLC7A13, ACYP1, ENDOG, C12orf71, ATM, PCGF5, SCGB3A1, SLC16A5, MYB, C5orf63, ADAM18, ASB5, RHBG, TUBD1, PCDHAC1, PUS7L, RDH16, RNF222, TMEM150C, SPTB, CLYBL, SARM1, PSME3,
ZNF711, DAND5, EXPH5, TBC1D12, IFT54, HERPUD2, GPR180, RHBDF1, RNF144A, SPRR1A, HDX, ADAMTS3, CYP7A1, USP53, LRRC71, S100A4, CNTLN, SULT6B1, DYDC2, LY6G5C, WASHC4, ITGA8, PLA2G12A, INCENP, DPM2,
ICMT, ATP4A, SLC26A1, SH2D4A, RABGAP1, TMPRSS11E, MARS2, BBS1, CACTIN, PIGH, KCNH7, BMAL1, CHAF1B, REG3A, GSC2, SMCO1, PRDM6, CUBN, VSTM4, TERB2, NR3C2, ZNF846, OTUD4, CACNA1S, MED22,
OTOP2, ZNF778, C9orf40, NR1D1, NOD2, DUSP2, UTP3, SNN, HAO2, CEP20, PLXDC1, COL5A3, COG5, RNF41, EPHB3, CCDC38, H3C15, GASK1A, RHOF, ZBTB4, GPRC5A, GFRAL, C17orf67, DAO, DMXL1,
TMTC3, TAS2R10, LOC102723899, PTX4, AARD, SMPDL3B, NOXRED1, CBLN3, HEATR5A, CEBPG, LYZL4, SHCBP1L, GLIS3, CIB3, CLINT1, ZNF652, MGME1, SLC25A29, PCSK2, PRORP, INHBE, CLEC10A, ARHGAP17, BACH2, C1orf56,
FTH1, POLR2A, FAM174A, C12orf42, KCNJ3, PID1, NLRP2, GPR87, RNF20, CLEC18B, TESK1, CSPP1, MAP2K2, IFT122, UBE2E1, OR6N1, SLC26A5, OSBPL1A, OR52B2, ARMCX5, PYCR1, CLVS2, AIFM3, HAT1, VPS13B,
IL11RA, CHMP2B, FOXK2, EXOC5, ERICH1, FRRS1L, FPGT, SLC5A8, HIPK3, NRN1, ETS1, TUBAL3, MIER3, LILRB3, CENPU, PCDHGB1, CRYGS, TAF1D, MTFP1, SOWAHB, CAVIN4, PCDHGA2, CD34, DDX3X, ANXA11,
PRODH2, LIPH, ORAI2, TMEM45B
